Organism: Homo sapiens
Source: GenCC gene-disease validity submissions

Genes (2):
- SLC34A1 (solute carrier family 34 member 1): supportive (autosomal dominant, Orphanet) PMID:32311027
- SLC34A3 (solute carrier family 34 member 3): definitive (semidominant, Ambry Genetics); strong (autosomal recessive, Labcorp Genetics (formerly Invitae)) PMID:16358214 PMID:16358215; supportive (autosomal recessive, Orphanet) PMID:16358215; strong (autosomal recessive, PanelApp Australia) PMID:32524022; 2 more

Disease: hereditary hypophosphatemic rickets with hypercalciuria
Identifier: MONDO:0009431
